# Ectoderm cell, Embryo

Organism: Mus musculus
Source: CellMarker 2.0
Tissue: Embryo
Condition: normal

Marker genes (6):
- Hoxb1 (homeobox B1): single-cell sequencing (PMID 20452321)
- Lhx5 (LIM homeobox protein 5): single-cell sequencing (PMID 20452321)
- Nes (nestin): single-cell sequencing (PMID 20452321)
- Neurod1 (neurogenic differentiation 1): single-cell sequencing (PMID 20452321)
- Otx1 (orthodenticle homeobox 1): single-cell sequencing (PMID 20452321)
- Pax6 (paired box 6): single-cell sequencing (PMID 20452321)

Cell Ontology: CL:0000222
Papers: Tracing the derivation of embryonic stem cells from the inner cell mass by single-cell RNA-Seq analysis. Cell stem cell 2010 (PMID 20452321)
